Set: Ursodeoxycholic acid
Species: Homo sapiens
Database: Harmonizome dataset HMDB Metabolites of Enzymes
Description: A bile acid found in the bile of bears (Ursidae) as a conjugate with taurine. Used therapeutically, it prevents the synthesis and absorption of cholesterol and can lead to the dissolution of gallstones. (Chemical Entities of Biological Interest Ontology, CHEBI_9907)
Link: http://www.hmdb.ca/metabolites/HMDB00946
Set type: metabolite
Association: protein-metabolite associations by manual literature curation
Measurement: association by literature curation

Genes (11):
SLCO1A2, AKR1C2, FABP6, SLCO4A1, SLCO1B1, AKR1C1, SLC10A1, ABCB11, ABCC3, SLCO1B3, SLC10A2
